# Lympho-Myeloid Progenitor Cell (Lmpp) (id:379)

Organism: Homo sapiens
Source: Enrichr library HuBMAP ASCT plus B augmented w RNAseq Coexpression
Set type: marker genes of a cell type
Resource: https://hubmapconsortium.github.io/ccf-asct-reporter/

Genes (103):
IGHG3, BCL11A, MYO1G, RNASE6, HLA-DOA, SPI1, IGHG1, SYK, CSF2RB, IGKV1-5, NCF1, AOAH, HLA-DRB1, NCF4, NCF1C, INPP5D, LAPTM5, IGKV3-11, ARHGAP30, CIITA, IGKV3-20, CD84, HLA-DMB, IGLV2-14, CD300A,
CD1C, CYBB, CD86, CD34, CD53, SNX20, LST1, CD52, SASH3, IGHV3-33, LGALS9, IGLC3, MNDA, HLA-DPB1, LCP2, MS4A1, HCK, SOX4, P2RX1, IGHA1, CYTIP, GMFG, FGL2, SLA, TAGAP,
LILRB2, ALOX5, LY86, IGHV3-23, IGHA2, IGHG2, BIN2, CD48, LAIR1, IL10RA, CTSS, HLA-DPA1, HLA-DRA, IGLC1, PIK3R6, IKZF1, PLEK, IGHD, TYROBP, IL2RG, WDFY4, MS4A7, PARVG, FGR, CD180,
IGHM, IGHV4-59, MPEG1, JCHAIN, PIK3R5, NCKAP1L, FGD2, BTK, ITGAL, LYZ, CD74, IRF8, IGKV4-1, RASAL3, PTPRC, STAP1, HCLS1, ARHGAP9, GAPT, IGKC, ARHGAP25, AIF1, HLA-DQB1, IGLL5, JAML,
MS4A6A, TRAF3IP3, IGLC2
